ZNF430 (zinc finger protein 430)
Homo sapiens, ChEA3 tissue library, pancreas

Content: genes co-expressed with the factor in samples of this tissue

Co-expressed genes (300):
ZNF766, ZNF141, CHD9, ZNF91, ZNF708, ZNF568, PRDM5, C9orf85, RC3H1, LINS1, THUMPD1, ZNF595, ATAD2B, ZNF490, MACROD2, BCLAF3, ZNF626, ELF2, LRRC74B, PTPN4, ZNF799, RP11-484L7.2, SLC9C1, ZNF674, ZNF480,
CCDC7, C6orf163, ZNF721, HTN3, MDM4, ZNF586, SPATA31G1, ABCB5, TRDMT1, IGSF6, ZNF43, CFAP54, GPR137C, ZC3H8, ZNF273, ZNF675, RPL23AP87, PPHLN1, STPG2, ZNF85, EGFEM1P, CTB-134H23.3, ZNF782, ZNF805, MTCYBP14,
RP3-399J4.1, TUT4, PHC3, ZNF429, PDXDC2P, TMIGD2, RP11-484L7.1, EPC1, EFCAB10, ANKRD36BP2, ZNF638, ZNF880, OTULIN, GPR18, METTL25, ZNF394, FBXW7, CEP95, RSU1P2, TAF8, IMPG2, RO60, EVI5, ZNF737, ZNF484,
RP11-420A21.1, SETDB2, ANKAR, MTRNR2L8, RP4-814D15.1, ADGRE4P, MTND1P32, ZNF493, UBN2, SANBR, ZNF100, ATF7IP2, CCSER1, SLC1A6, RP11-10G15.4, PDE7B, GRAMD4P7, RP11-226E21.4, RP11-44F14.1, RGPD8, AP000769.1, SHROOM4, ZC3H6, C3orf86P, AC013474.4,
WHAMMP3, ZNF225, QRSL1P3, TRMO, CYCSP23, METTL15, RP11-203L2.3, TECRL, ZNF426, ZNF208, BCO2, ATP5PBP1, FAM204A, RALGAPA1, BNIP3P25, BMS1P17, CC2D2A, RHBG, ZNF701, RP11-539G18.1, SMG1P3, BP-2189O9.2, BTBD10P2, ABRAXAS1, RP11-73M18.11,
NPAP1, ACSM6, POM121L14P, CLEC7A, AL356289.1, ADAM7, VPS26AP1, BEND3P2, RPL29P33, NCOA2, CREBRF, ST13P10, GPALPP1, LYPD5, FNIP1, ZNF33A, RP11-317B3.2, WDR17, SF3A3P1, NYAP2, SLC10A1, PIK3C3, SAMD7, INO80D, RP11-430C7.2,
LRRC36, RP11-117N2.2, RP11-760D2.13, FBXO40, DUSP19, YBX1P3, USP33, AC091492.2, RNASE8, CTC-250P20.1, RUFY2, POU4F2, RCOR3, AC136289.1, MSTN, RNF8, ZNF678, CEP85L, RP11-19G24.1, HIGD1AP14, PTTG1P1, AK9, RP11-62E14.2, UBE2CP1, SCIMP,
SETD2, ZNF431, AC010412.1, AC022405.1, FCF1P5, PIBF1, SRFBP1, ZNF383, RP11-15B24.5, CTB-88F18.2, RP11-214J9.1, ZNF728, CCT6A3P, BRWD3, RPS27AP2, ZNF714, LARP1P1, MTND2P32, ZFRP1, VDAC2P1, RP11-225N10.3, GRM7, RP11-629O4.1, RP11-255H23.2, TLK1P1,
DNASE1L3, RP3-472M2.2, RP3-509I19.1, RP5-1021I20.4, POU5F2, ZNF479, SYNE1, RP1-102G20.4, RPS26P3, ZNF573, CCDC30, RP5-837M10.1, PLCB1, DNAI4, ZNF527, RPL7P25, COL28A1, ZNF735, RP11-953B20.2, RP11-47G4.1, ZNF557, ZNF80, CTD-3092A11.1, SLC25A6P3, GPATCH11P1,
RPS26P47, RPL23AP50, NEDD4, RAB21, RPL21P43, RP4-701O16.5, N4BP2L1, CTD-2015H6.2, RPL21P109, RP1-281H8.3, RP1-319M7.2, RP11-959F10.5, FKBP4P6, ST13P16, YAF2, PIGPP3, WHAMMP2, ZNF461, PIGPP2, USH2A, SPATA2P1, RP11-175B9.3, RP11-665C16.1, ELK2BP, RPL21P47,
AC013429.4, MRO, PDE4D, GGTLC2, RP11-361A23.2, CTB-50E14.5, RP11-58H15.3, RP11-88E18.1, TET2, RP11-182N22.7, NIFKP2, GPATCH2L, RP11-680E19.1, RPS4XP18, RP11-101E19.8, CTD-2501B8.1, CTD-2119L1.1, NIFKP6, RP11-1082L8.1, ZNF736P5Y, GPR155, CNOT7P2, CDC42P5, OPHN1, SLC25A15P2,
RP11-10F11.2, RP11-791G16.4, ZNF570, RP11-536C10.12, RP11-432B6.3, CH17-264B6.3, NLRP9, RP11-56H16.1, RPL21P129, ZNF725P, INPP5B, RPL21P75, SDCCAG8, RP11-57B24.2, SPHAR, SLC2A3P4, OR10AE1P, RP11-341D18.6, ZNF736P6Y, CTB-1I21.2, PARP11, BACH2, RP11-760D2.4, BRWD1, RP5-1053E7.3
